Therapeutic Target Database, clinical trial target

Drugs by highest clinical status
Phase 4: PYRIDINE (inhibitor)
Phase 3: NM-702 (inhibitor)
Phase 2: EV-077 (modulator); E-6700 (modulator); FK-070 (modulator)
Phase 1: NV-52 (inhibitor); G-619 (modulator)
Discontinued in Preregistration: Satigrel (modulator)
Discontinued in Phase 2: MILACAINIDE TARTRATE (antagonist); Imitrodast (inhibitor); Rolafagrel (inhibitor)
Preclinical: ONO-1301 (agonist)
Terminated: Dazoxiben (inhibitor); CGS-13080 (inhibitor)
Investigative: 2-(10-Imidazol-1-yl-decyl)-isoindole-1,3-dione (inhibitor); 2-(6-Imidazol-1-yl-hexyl)-isoindole-1,3-dione (inhibitor); ONO-1581 (inhibitor); 2-(8-Imidazol-1-yl-octyl)-isoindole-1,3-dione (inhibitor); 4-Methyl-pyridine (inhibitor); CV-6504.HCL (modulator); 5-Imidazol-1-yl-5,6,7,8-tetrahydro-quinoline (inhibitor); 6-Imidazol-1-yl-isoquinoline (inhibitor); 5-(2-Imidazol-1-yl-ethyl)-7,8-dihydro-quinoline (inhibitor)

Function: endoplasmic reticulum membrane, 12-hydroxyheptadecatrienoic acid synthase activity, thromboxane-A synthase activity, cyclooxygenase pathway, icosanoid metabolic process.
EC number: EC 5.3.99.5
Class: Intramolecular oxidoreductase
Synonyms: Thromboxane A2 synthase; TXS; TXA synthase; Cytochrome P450 5A1; CYP5A1; CYP5
Gene: TBXAS1
Target: Thromboxane-A synthase (TBXAS1)
